hsa-miR-4436a
Homo sapiens, Harmonizome dataset TargetScan Predicted Conserved microRNA Targets

Link: http://www.targetscan.org/cgi-bin/targetscan/vert_70/targetscan.cgi?mirg=hsa-miR-4436a
Set type: microRNA
Association: target gene-microRNA associations predicted using conserved miRNA seed sequences
Measurement: association by computational motif search

Genes (330):
HOXA5, SPCS2, OBI1, CDK12, PRPF38B, TOMM6, PPP2R5E, BSDC1, LY75, CDKN2C, NFAT5, RAB6A, TAF4B, COPS2, TRIM32, FSHB, FTSJ1, UBE2N, HNRNPAB, DAPK1, WASF3, IGF2BP2, SEC22B, ZC4H2, YTHDF3,
DNAJA2, GFPT2, PRKAG2, SNX2, RIPOR3, BAGE3, BAGE2, SERPINB7, ARF3, BOD1, UPF3B, SPEG, WDR43, ANKRD27, SLC39A7, CAMLG, BAGE5, SSH1, GPRC5B, MYCBP2, TIMP3, SGPL1, SDC3, LEMD3, PLAGL1,
BAGE4, MFGE8, MRC1, BCAP29, SLC5A3, ERP44, UNC5A, DNAJC5G, ELN, VPS37D, MYRIP, WDFY3, CLIC3, SH2D4B, LDB1, PFKFB3, SUPT16H, SMAD2, CAV3, PTPN1, CASK, POMGNT1, NAA50, HTR1D, ARL8A,
GPCPD1, STMN2, CPNE6, CTCF, DPY19L3, PTAR1, NFATC3, ZNF423, ACVR2B, ZFHX4, LYPLA2, KIAA1143, HEG1, NR2F2, CCDC184, RORB, RAB11FIP5, SASH1, NHLH1, PLTP, FBXO28, DKC1, ARHGEF3, TKFC, DDX3Y,
PAX6, PRUNE1, SPOCK1, CD6, ZCCHC24, DDX3X, CHAF1A, SLC38A7, LIMD2, TCF3, DUSP3, TSKU, BZW1, DNAJA4, CHD5, CNR1, ADD3, FMR1, SGSM1, PLCG1, LONRF2, GRK3, SYNRG, CHIC1, CAP1,
RAB10, MEF2D, SNAP25, LEPROTL1, NYAP2, ELAVL2, GLCCI1, SEC24C, PPP1R26, RGMB, SHISA6, AK4, ITGA7, PHF8, AGO1, SIAH3, CTIF, HOXB3, TBL1XR1, CALML4, TXNIP, TRPS1, FBXO21, CIAPIN1, SDK2,
FRAT2, CD8B, FHL1, TMPRSS11BNL, HOPX, PHC2, FDX1, EPB41L1, DLX1, PTPN5, MICAL3, KCNK5, MAU2, UBE3D, GTPBP2, USP35, MATCAP2, PCDH17, MARCHF3, MRPL22, OSBPL9, NAV3, ISLR2, LHFPL4, KIAA1549L,
NSUN4, CLDN22, PAPOLG, TMEM41A, PGAP1, ZMYM3, PARD6G, VSTM2L, SAMD12, CELF1, PPP2R5B, ST7L, LHX6, RLBP1, CDK2AP2, PIGK, NRAS, TUFT1, PRKG1, ANKRD52, TMEM229B, PGAP2, ORAI1, SNRPD3, TRIM39,
B4GALNT1, CAVIN1, STX1B, LTBP1, HS2ST1, RAN, HMGN2, SIKE1, UST, EDAR, MAT1A, DCAF11, BRWD3, HMGB1, SOX11, LRCH1, SLC7A1, CNTNAP1, LIN52, ZNRF1, SCARF1, KCNK3, RBFOX1, PPP1R11, SEPTIN5,
TGIF2, ATXN7L3, CLSTN3, CDC42EP4, CDV3, SRCIN1, PARM1, SRXN1, CISD3, RALBP1, PAX5, MGMT, EAF1, RETREG2, TFDP2, FLVCR1, WNT1, INPP5B, ABI2, LSAMP, PSEN1, CSK, KAT7, CLMN, ZRANB1,
RAB22A, CHST15, PPME1, TMEM132E, USP9X, SIRPA, RUNX1T1, JADE2, LCOR, RAB1B, TRAM2, KLF12, PURB, DCP2, KPNA1, GSG1, FBXW7, TENT4A, HYCC2, KCTD16, CACNB1, ALG9, MLXIP, PPARGC1A, AFF4,
NFASC, TPRG1, SEC61A1, LMX1B, EDNRB, PARVA, OSBPL6, ABL2, GRK2, RND2, CAMSAP1, TNFRSF8, SPATS2L, FAM131A, CBFA2T2, AFF2, KCMF1, GNAT1, AGFG2, THAP2, TMEM120B, C6orf89, EXTL3, CCM2L, GRIK3,
JDP2, STRN, TLL1, CREB5, MAFG, TET3, PDLIM5, SSH2, H6PD, NEGR1, BCL2L11, CCDC50, ACE, AAK1, GIGYF1, SLC48A1, KREMEN1, SUSD6, WNK3, POU2F1, CBL, ATG13, ECE1, GGA2, TNRC6B,
MYLK4, BMP8A, MED29, TRAF3, NUDT16
